Organism: Homo sapiens
Source: Harmonizome dataset DisGeNET Gene-Disease Associations
Set type: disease
Association: gene-disease associations curated from genetic association studies
Measurement: genetic association by data aggregation from genome-wide association and other genetic association studies

Genes (22):
ACOT7, ACTBL2, ACTG1, ACTG2, ALB, B4GALT7, BCL2, CASP3, DNASE1, DPP4, EPO, FHL5, FOXO1, HIF1A, HSPA4, HSPG2, INSL3, NUCB2, POTEM, RAF1, SERPINA3, SMUG1

Gene list: Spermatic Cord Torsion
Link: https://www.disgenet.org/browser/0/1/0/C0037856
